# cellular response to estrogen stimulus

Organism: Mus musculus
Source: miEAA, miRPathDB GO Biological process mature

microRNAs (2):
mmu-miR-590-5p mmu-miR-5104
